# TP53 (part 2 of 2)

Organism: Homo sapiens
Source: Harmonizome dataset ChEA Transcription Factor Targets
Set type: transcription factor
Association: target gene-transcription factor associations from low-throughput or high-throughput transcription factor functional studies
Measurement: association by data aggregation

tumor protein p53. This gene encodes a tumor suppressor protein containing transcriptional activation, DNA binding, and oligomerization domains. The encoded protein responds to diverse cellular stresses to regulate expression of target genes, thereby inducing cell cycle arrest, apoptosis, senescence, DNA repair, or changes in metabolism. Mutations in this gene are associated with a variety of human cancers, including hereditary cancers such as Li-Fraumeni syndrome. Alternative splicing of this gene and the use of alternate promoters result in multiple transcript variants and isoforms. Additional isoforms have also been shown to result from the use of alternate translation initiation codons (PMIDs: 12032546, 20937277). [provided by RefSeq, Feb 2013] (NCBI Entrez Gene Database, 7157)

Genes, continued:
PCDHGA10, KCNMA1, COL4A6, TDRD6, DGCR8, GLB1L, MAB21L2, ZNF143, ALOX12, RSPO3, PCDHGA11, DYNC1LI1, IL12RB1, MAPKAP1, LOC285768, SCARB2, ZNF250, LRRC17, ST3GAL2, INPP5B, CORO1C, H2AC7, SLC12A8, PITX1, PLCD3,
GALNT11, CRAMP1, CCNI, CADM4, AMOTL1, PRMT2IP, CLRN2, LAMA2, TBR1, SCGB1D2, PTGFRN, MYH7B, SKAP2, RBMS1, TRIM66, EPHA4, HIBADH, NDE1, PBX3, TRPC2, CACNG3, IFT74, PDIA6, CACNA1E, VSNL1,
MGLL, RCCD1, TGFA, IL1B, OTUD4, PRX, PGPEP1, LACC1, ASXL3, TRIM55, DERA, CTBP2, MPPE1, CPD, TGS1, MIR1323, CCIN, GPR176, DLG4, SPATA6, ANKRD9, NTSR2, MACROD1, EFCAB14, UBP1,
NCAPD2, ERGIC1, RABL2A, HOXB1, MYOM1, GKAP1, PDE3A, PPP1R18, VWC2, FRMD4A, CA6, IFI35, PRRC2B, RSBN1L, AGO1, ATM, TMEM44, PRDX2, LINC00474, SP6, CMKLR2, EIF5B, GFRA4, RND3, CACNA1A,
RPL13AP20, FRMPD2, STRA13, GMPR, FOXD3, USP24, TMBIM4, CLDN4, RNF224, EI24, ACKR4, HEY2, BRINP2, GNG4, GOLGB1, TRANK1, TRPV5, SLC19A2, ZNF397, MAPK10, PRMT1, DNAI7, REEP4, CAPN12, HIF3A,
ABCB9, TUBGCP3, TET2, MB21D2, LDLRAD4, ELAPOR1, MSRB1, CALHM1, FDXR, NES, SACK1E, ERCC1, CPEB1, UTP20, GAMT, ARHGAP30, GHR, TUBGCP2, RFLNA, OSTM1, TRIM42, DCBLD2, PCED1A, ATXN10, MS4A2,
SKOR1, EEF2KMT, MAP2K6, MAP4K4, BICD2, GZMA, HSPG2, PITPNM3, KIF27, ELMO1, SDF2, NOG, MYO1D, ST3GAL3, MRPL45, ANTXR1, LIF, KANK1, IGHMBP2, CX3CR1, AMPD2, AAAS, TSPAN11, ELAVL4, SASH1,
FARSA, UNC45A, MMP14, MIR624, SCNN1A, CEP83, EPB41L3, DESI2, FBXW9, MUC5AC, RBM17, ADRA2A, EPHX4, FADS6, UGT1A6, AK1, METTL6, SRSF9, ERP29, ANKRD53, ADO, CCDC78, HBA1, TJAP1, MYO9B,
TMEM132D, NAB1, NSMAF, C14orf93, CLPP, F11R, PARN, POMT2, PSG5, DNAJB5, RASA2, SLC7A14, SLC9A3, PRDM1, FAM107A, TTLL5, ZFAND5, LRTM1, TACO1, ATXN1, TANC1, PAPPA, MGA, ABHD6, MAP2K3,
ITGB5, IL11, PODN, IL19, GUCY2C, AMTN, LTBP2, NEK6, RITA1, SYTL2, NFATC2, AFF3, BCL2L12, NAV2, RECK, BCOR, SMIM15, SPMIP9, ETNPPL, ABLIM1, INPP5K, STXBP3, PRRG4, TLN1, DFFB,
DEPDC7, NHS, TBX18, PPEF1, UBA2, HACD2, BARX2, EDC3, AKAP13, QSER1, HAAO, TTC38, PRDX3, ZNF471, RIN1, TRAPPC10, LEPR, SMPD3, ZMYND11, SMIM14, SHISA3, EXOSC7, CPA5, TLCD5, TMED5,
RPL31, ALPP, SIRAL2, LINC02901, MAP3K20, TEX13A, PDGFRA, DIP2B, VPS72, RASSF2, VEGFD, KIAA0586, SKIC8, GATD1, DNAL1, ANKRD13C-DT, SMG7, SEMA6A, PCDHGC5, LIAS, MROH2B, CELF3, TMUB2, BCAS3, MAFA,
SNORD53, XPO7, NEDD9, FGFR3, KRTAP10-2, CUL7, PCARE, MIS18A, IFIT3, RAB40C, NOS1AP, COLEC12, NXPE3, PAWR, OR52N2, WDFY4, ATP8A2, FOXI3, SMARCB1, RIMBP3B, SLC12A7, PDZD9, LOC100303749, HOXA7, HDDC3,
COL24A1, LYRM4, MRPL4, CHMP7, CAMK2N2, SIT1, KANSL2, KCNK4, RPRML, CDC50B, SLC27A3, CEP97, DMRT2, ELOVL5, TGIF1, NIF3L1, MZB1, ADD3, ELFN1, PTRH2, FADS2, CFAP276, APPL2, GAD2, NCOA5,
ATAD2B, GADD45A, MIR326, CIAO3, PUS10, GSX2, ADSS1, CD244, NECTIN1, ARID3A, ALG14, PTCD2, STARD3, IL1RAPL2, ATPAF1, AZIN2, CACNA1H, AHDC1, FRA10AC1, ORAI2, PNPLA2, SIM2, MLLT3, PYY, SAA3P,
CYP51A1, USP32, SRC, ACKR2, CAPNS1, SATB1, STAT5B, RPH3AL, ELOVL1, NFKBIZ, RGL2, ALAD, ATF1, FBN2, TRIM29, NKX2-2, C1orf198, ZNF628, BORCS7, ARHGDIB, QRFP, ZNF385D, DPF3, NFAM1, TSSK4,
DYNLT4, MDGA2, PON3, RPL27, EVI5L, OR2S2, CLSTN1, MANSC4, FARP1, VCAN, NNMT, MYMK, CDC20, LONRF3, RNF144A, HS6ST2, UBXN2A, PRCP, ABCB6, RIIAD1, BCO1, CCL3, MAMDC2, ADAMTS13, C1orf141,
YME1L1, DNAH11, NLK, GPC6, ZNF423, ASS1, KRTAP19-1, SNX7, BTG4, ZNF619, YWHAH-AS1, IFNK, COMMD2, FHL2, DCP1A, HOXA5, SMC3, SREBF2, SORCS3, CACYBP, DNM3, ANO1, ROR1, PLXNA1, TENT4B,
TMEM131L, PYM1, PTPRM, TGM3, MRPL27, ATXN7L3, HMX3, BCKDHB, PCBP4, EIF5A, PIGU, FRY, CA9, CCDC68, POU5F1P4, RBM33, RNF38, MLEC, CDH26, BAZ2B, ADCY4, NFATC3, SCMH1, S100A3, RCHY1,
LOC100131691, GARIN4, CD200, MCRIP1, TIPE2, BORCS6, PCNX1, S100A4, ELP5, DQX1, DNAJB4, GAL3ST1, CPNE2, MYT1L, HOXA1, SDK2, CPSF4, TGFBR1, OSBPL11, NLRC3, IGF2BP3, DHH, DIO3, MPDZ, FGF9,
CBL, RBM43, LGALS3BP, CSNK1G1, CYP3A4, TRIM22, TNFSF11, BACC1, ADGRF2P, HYDIN, ABHD8, RFX3, CLMN, KCNK13, ZNF205, TADA2A, CRIM1, BPESC1, ANP32D, ADAMTSL4, C2CD3, OGT, TP53BP2, FOXA1, DIAPH3,
CD79A, MIR21, FAM3A, DTWD1, PSTPIP2, GTF2B, ADCK1, GJD2, EDN2, DNAJC5G, PRPF6, ZNF521, OLIG3, OSBPL2, DCP2, MTHFD1L, PRDM8, MANEAL, MTUS1, ANO10, VSTM2B, FBXL19-AS1, AXL, DYNC1I2, HOXA10,
AK5, ZNF503, TGFB2, NEUROD2, RGS16, NGF, WDR31, METTL24, DUT, COL18A1, ANKRD17, F2R, SDC1, HBB, STAT6, PPP1R8, ROBO1, NKX2-6, ACKR3, CLNK, MFSD2A, TGM1, EEF1AKMT3, VANGL1, PCSK6,
ZSWIM4, PRSS30P, ATG7, KCNV2, NT5M, LRIG3, FBLN1, DPY30, IZUMO1R, FABP5, SCN2A, RNPEPL1, CD81, COQ8B, POGLUT3, SEMA6C, SLC34A3, RGS8, CLEC18B, MIR3130-2, NPL, THAP6, CA12, SEC11C, SERPINB1,
PHF21B, CBX8, MATCAP2, STK10, MRPS31, RANBP3, GATA5, MPZL1, LPP, ASPH, MAML1, LYSMD1, BTBD10, DOK6, KRT17, PPM1E, MIR1272, LRRC28, CRYGA, NCK2, MS4A13, F8A1, SIX5, MIR7-2, BDP1,
MARK4, STK11, RGS3, PDE6D, FAH, SLC30A1, CBLB, TNFSF10, DKK3, RARRES1, HEPHL1, BRD2, ALG8, MIR515-2, ZNF654, CXCR4, RBP7, ANXA6, PTK7, PPP2R2C, MYBPC3, SNX15, ZNF362, SNHG7, ADPRS,
PSMB3, PPP3CA, POLE3, IGF2BP2-AS1, SATB2, MATN3, SETD4, TIMM21, LZTFL1, KRT15, PDP1, WASHC5, VWA5B2, LRRC1, MIRLET7E, HSPE1, PLCB1, SKIC3, IL9R, SFSWAP, RXRA, NUDCD2, CHIT1, FRMPD4, SDC4,
CROT, CSPG4, JCAD, EIF2B5, HCN4, ALG3, PUM1, NINL, HNRNPLL, BCL2A1, PAX9, DCLK2, PTPN6, MRGPRE, COX4I2, EFNA3, ABHD4, FBXO32, WNT7B, KIF2A, ADCK5, EBF3, LIMCH1, MOB3B, LRRC56,
CFAP20DC, COQ10B, GLG1, FAM168A, RLN3, FAT1, MIR217, FOXP1, SH3BGR, NEFL, TRIM11, PHF2, THBS1, RNF10, APOO, PLIN3, C2orf68, PCLAF, ACTA2, ART3, ZMAT4, GCFC2, HBQ1, NBEAL2, COL5A2,
EDF1, ARC, RDH8, OCA2, MID1, CSMD1, ARHGEF3, RYBP, PHLDB2, PSMB4, SLC24A3, MARCKSL1, TP53TG1, DGKD, TBK1, SLC23A3, NAALADL1, FKBP9, TRAF3, DDB2, TUBA8, NEXN, TNPO2, GLP1R, TNC,
KCTD11, ADRA1A, OR2G2, SMAD5, ADAMTS3, SPAG9, PDSS2, SLC38A9, C6orf52, IL27RA, POLH, HPRT1, JAZF1, LOX, CUL4A, DNAJA3, NFIX, NCBP2, VEGFA, PAK1IP1, CTSB, TSFM, TSNAXIP1, LOC100130950, TMC6,
RPS6KA2, YBX1, ABCA12, RPL23AP7, CORIN, FABP6, CCDC30, SELENON, NINJ1, TMEM184A, SLC35B2, PRORP, ZNF688, RNF19A, CDK14, UGT1A9, DDX42, FES, ARHGEF19, NHLRC4, NSUN2, SIX2, RNASEK, TXNL4A, PAPSS1,
METTL15, NLGN1, RAB1A, SIRPB2, PLEKHH3, DYNC2I2, VAPA, HELLS, SDHAF3, VAMP2, CEP131, CCDC163, SLC6A15, SERTAD3, MS4A6A, IRF2BP2, MAPKBP1, PSRC1, CNGA3, EVX1, DNAH14, SERTAD2, CACNA2D1, ADGRG7, SOX1,
OR52N1, IL21, ANKH, SIM1, GPN3, ZMAT5, ZC3H4, NOTCH1, SMARCA4, TMEM182, FAM180A, ATG4A, CSPP1, BOD1, RAD21-AS1, CDKAL1, IGBP1, AVPI1, RAB37, PARL, SOX11, PRDX1, OSBP, CACNA1D, ESRRB,
PNPLA6, ARAP3, RIPOR2, LINC00189, MED21, VAX1, SSBP3, CABP7, HLCS, MRPL11, IFITM5, PLCB2, GATA2, VIM, SHROOM4, TUBB, BRME1, IFNAR1, MLLT10, BTBD19, MIER2, PPP4R3A, LINGO2, ANAPC11, MRAP2,
RBFA, DSP, NPFFR2, MIF, SRP68, ZBTB20, LAGE3, NDUFAB1, KAT6A, SYT12, INKA1, HCFC1R1, CACHD1, CASC3, CISH, GSKIP, UNK, SCAF11, TIGAR, UNC45B, PCDHGA5, MAPK9, SNORA17B, CLTA, LTK,
SEMA3E, ZKSCAN8, MROH1, RANBP17, IGFBP7, ACOT1, HPSE2, PJA2, MARCHF8, PALM2AKAP2, ACBD6, TMEM250, AKIRIN1, OSM, RNF157, ARHGAP27, SP8, C8orf34, WARS1, TTI2, DDIT4L, KIF16B, SIX6, CELSR2, MGAT3,
N4BP2L1, MYOG, ILRUN, KLHL20, EHF, PTGER4, STAMBP, WNT9A, PRAG1, CCDC57, NAPA, PIEZO2, PCMTD2, RTP1, DYNC1I1, ERN2, ARHGAP26, CHST8, TMEM132C, C5, TRIM37, SUN3, VWA8, PDLIM5, SLFN13,
ANG, PCYT2, OXT, GYPA, MGAT5, FOXE1, DYRK1A, DGLUCY, KRT35, MIR512-2, DRG2, OCIAD1, AGAP1, MIR219A1, PRKDC, NNAT, LRRC57, ODAD1, TMEM214, PCDHGA7, PEX6, SARDH, TSPAN4, SESN1, DLL1,
LY9, TGFBI, MIR93, PTK6, CBR4, PGGHG, FAM131A, PRAC2, WNK1, TTC17, TRNAU1AP, BICRA, GPALPP1, PSMC3, TOP2B, SNORD91A, PCDHGA6, GPR26, SPACA4, RHBDL1, TNFRSF18, CHMP5, SCARF1, ADGRL3, ANKRD11,
WNT3A, MASTL, MACO1, NSFL1C, MIR937, CACNG1, TMEM181, TRIM36, CHST14, ITGA6, ASCC3, TXNDC2, TSLIG3B, LRRFIP1, SOBP, CAVIN2, GPX1, WNT8B, DRC11, NKAIN3, ZSWIM6, LACTB, SPOCD1, MYO7A, EPN2,
CALHM2, RASL11A, IFT54, MAP3K9, AMZ2, PIGF, KCNAB1, TMEM230, BCL2L10, TP53INP1, TSEN54, STK35, TRIL, CTXN1, MAD1L1, TUT1, EAF2, SUGT1P3, KLHL25, ITPKB, SLC7A1, NEUROG3, RUNX1T1, C1QL3, ZFAND2B,
SGCD, MIR4252, LOC81691, TNFRSF10D, FGF12, TRIP4, NKX3-1, ANKS1A, SNORD95, MCMBP, MRPL14, SLITRK1, PCDHGC3, MPL, AGPS, RBFOX1, ECEL1P2, FUZ, PRAC1, GALNT16, CRELD2, NSUN4, CXCL1, MEAF6, BMP2K,
TGDS, TMEM178A, RNASE4, RPRM, USP28, RNF144B, TRAM2, KCNF1, DPRX, VPS13D, EHD4, KDM2B, XAB2, KLHL8, TMEM43, MROH9, CYP1B1, CHRNB3, FAT2, RBKS, FGF1, PLPP3, TMSB4XP8, CCDC107, CFAP68,
ZG16B, FNTB, MIXL1, TSHR, NMNAT2, PLCD4, UGGT1, DNA2, HSPA12A, SALL3, ESRRA, DCXR, TMEM14C, RHPN2, NOS1, GSDME, PIAS2, CTDP1, ARHGAP23, CTDNEP1, CDC42BPG, HMBS, TMEM183BP, SOX9, ITPKC,
ZCCHC2, COBLL1, LMX1A, SRFBP1, MFAP4, FIBP, C1QL2, RNPC3, LHX5, DPAGT1, IRF2, ESRP1, DUX4L2, MAN2A2, GDF15, LOC257396, MIR520E, PARVA, ZNF658B, SYT2, MBNL2, CSRP1, KEL, FRMD3, PIGH,
ARHGEF28, ARHGAP42, RPL41, CIMIP2A, DUSP4, TM9SF1, KMT5C, HSPA4, SCAMP1, MED15, SNORA28, PRSS2, LINC02875, GTSCR1, RNGTT, SOD3, SEL1L3, PTEN, SCAP, LRRC18, DDAH2, PIP5K1C, ITGA5, SNORD102, ITGA11,
ANKRD7, KIF26B, HSD17B1, ENHO, ACAD11, SAXO1, CDC42SE2, RAD18, UBA52, ZNF541, SGSM2, DCK, SAAL1, PDCD6IP, NXNL1, SNORD12B, OXLD1, MYO1C, VPS36, PTMA, FAM227B, DOCK1, DDX46, CBLC, ABRA,
MAST2, TRMT112, GNAI1, PDZD7, LOC642236, HELZ, MCM7, CDK5RAP1, CAPN2, BTAF1, KDM5C, RTN4R, TUT4, FOXF1, RAB3A, RBMS3, GSDMD, LARGE1, NTRK1, ADRA1D, RHOBTB2, AFAP1L1, CYP2A13, TMEM150A, MMADHC,
DGKI, CIDEB, SPINT2, LUC7L2, PERP, RBM47, EXOC4, SPRING1, PGAM2, TMEM45B, DPYD, SACS, APBB1IP, ZNF536, SH2B1, FOXG1, TRIM5, CACTIN, CNBP, CCNG2, CRYGS, GPS2, MREG, KIAA1549L, QTGAL,
MCEE, PLEKHO2, PIAS1, COX6B2, AIF1L, MIR512-1, ANKRD44, PPP5C, USP15, GALNT5, DMRT1, TBL3, PRPSAP1, ALDH1A1, KNDC1, TRPM2, FAHD1, CHPF2, NCBP3, RORA, TTLL6, C4orf33, ANKRD40CL, B3GNT7, PTPRD,
ACBD5, MIEN1, C9orf43, KIAA0825, FKBP10, CPPED1, IGFBP5, MRPL1, FAM20A, CHST9, FBXL3, C2orf80, WT1, NR1I2, AP1AR, BAIAP2L1, PTPN12, PTK2, SIK3, POFUT3, ASB1, HAGH, ATRIP, TRIB2, PCCA,
LGALS7, SLC38A6, GRID2, ANO2, CTSD, NEUROG2, SERINC5, BICD1, DCSTAMP, OTOR, CSF1R, RBPJL, KRTAP10-8, LRRC75B, UBC, PSMC5, RTEL1, CIRBP, JPH2, MAU2, SIN3A, SYNE2, RABL6, SOD1, ARVCF,
PRKCB, PDGFB, HOXA6, MTA2, ARRDC4, MIR324, SLC38A10, GID4, TMEM260, GNRH1, ARAP1, CFAP144, PDX1, GASK1B, RTP3, HMG20B, PCDH10, CACNA1C, BMP7, USP29, ORC5, HP1BP3, GARNL3, TBC1D2, TANC2,
PRSS38, AGA, SLFNL1, SMARCA2, PIEZO1, APP, MIDN, TRIM17, RHOC, ZIC2, ESPNP, KCND2, ERC2, GLIPR2, CDS2, DGCR6, UBE2R2, LIN54, ONECUT1, CEP112, HOXB9, RGMA, NEMP1, ARHGAP35, RHOBTB3,
KLF5, ANAPC5, CMTM6, PRSS45P, CARHSP1, GSE1, SP9, PLN, TAFA5, COG3, HERPUD2, CDC23, RSBN1, PLEK2, UQCC1, RYR3, CHRNA6, TMA7, H3-3B, TCF7L2, GMEB1, KBTBD6, NCKAP5L, SLC31A2, NCF2,
KCNQ1, UQCRC2, SMARCD3, LRRC27, FGGY, KRTAP10-5, BCL7B, FGD3, GTF3A, CXCL17, STX18, NUDT14, RCBTB2, HOXD4, EPS8L2, SNAP47, RAD51C, IER5L, INKA2, KRT5, H2AJ, RAPGEF6, GTPBP3, PRKAG2, PTPN1,
CPNE5, RTN1, ASPA, RBMY1A1, TPST1, ANTKMT, SIPA1L1, NEURL1B, ZC2HC1C, FAM53B, DACH2, SCN3B, KRTAP10-7, MAPK6, SLC22A2, KLF7, TWIST1, GARIN1B, ANTXRL, ACVR1, RNF152, SSTR1, DIPK1B, ANKRD20A11P, PAIP1,
ANKMY1, FBXW11, FBXO2, MIPEP, ATP6V1E1, NUP210L, STRA6, GPR107, MNAT1, PRR30, SARS1, UBAC1, KRTAP10-3, ACER2, WNT3, GDF6, ATP2A2, IRF2BPL, BMPER, SEC61A1, PLEC, PAX2, SLMAP, PMAIP1, SDCCAG8,
RFTN1, NBPF10, RELN, ZNF280A, ENOSF1, MPHOSPH10, ATP5MF, RNF182, SEMA3C, STX16, NLRP13, SCHIP1, BIRC3, GALR2, DENND6B, SAC3D1, PTGR3, PLS1, DHX35, RAB3GAP2, LRATD1, RPL12, FGF8, DYRK3, ABHD12,
CELF5, DMRTB1, DST, MYO6, HOXA9, ABTB1, MMP28, ERCC4, CRELD1, DNAJC13, SMAD6, INO80, NDUFB9, HOXC9, RBM12B, KSR2, NEK7, CCND2, HIC1, SCTR, BCAP31, ADCY6, MFGE8, MAK16, TMEM273,
GNRH2, CASP14, BIRC5, CDKL1, NAA80, CRLF2, DPP9, BEST2, SP1, ASB7, NUMBL, ARSJ, TRABD2B, HYAL3, NUTF2, MTA3, OR52K1, BCAS2, ADRB3, API5, NDUFB6, CAMK2G, CAMTA1, MAGEB18, RRAD,
PPP1R13L, RCAN1, LAMP1, RAP1GAP2, HTRA2, IBSP, PIDD1, PFDN4, TNS1, OS9, ASAP3, NPTX1, FBXL20, KIF15, SREBF1, GALK2, RSU1, CDH22, TEK, SLC2A9, TOPORS, C2CD2, MIAT, SNORA61, KCNK18,
YWHAH, PIP4K2B, UBTD1, DDC, FRMD8, HOXC11, LRRTM3, DNAAF9, RAMP2, KLHL42, KRT84, MFN1, SETD2, DRAP1, DMWD, FER, TNFAIP8, UGCG, IQSEC1, SLC10A2, RING1, SPOCK1, BTBD9, CLCNKB, HSPA1A,
HELB, SELENOM, EMP3, PLA2R1, DLG5, MAML3, VWCE, CLASRP, CDK9, IFFO2, SIRT7, BRAT1, SERPINE2, DSCAML1, SLC1A3, THSD7A, BSX, STAG3, ZNF560, ARHGAP10, PVT1, CD96, LURAP1L, RHOD, STARD13,
DYNLT1, METRN, SLC4A10, CPEB3, EYA3, DBH, FBXO42, MAPRE3, CAMSAP3, OTUB1, CELF1, FAM181B, ODF4, PIR, CD83, SFT2D1, FOXN1, CUX1, ZNF213, CCDC86, ZIC1, EPHB4, COL27A1, MBL2, DUX4L3,
SBK1, ESS2, DLEU7, KATNIP, KCNG3, PTPN7, ACY1, NPAS2, MNX1, ADGRG6, GGTA1P, WDR17, DOCK10, MACROH2A2, NRG4, LYSET, DCTN1, SNX18, MAP3K6, TIFA, SPTBN4, MRI1, DKK2, GRIK2, ACE2,
PSAT1, PDE2A, GLI3, CAMK2D, RNFT1, DRD5P1, SH3BP1, NTRK2, ARHGEF15, MIR99B, GLS2, SEC23A, KCNIP1, CCSER2, MICALL1, AHSP, FZD10, CFAP61, ALDH3A1, RFX4, HAO2, PCDHGA4, BMAL1, FTHL17, ZNF593,
ETL4, DHRS7B, SHOX2, HPDL, YLPM1, SGIP1, KLC4, CHD9, ZPLD1, SNORD22, CASKIN1, NUP210, STRN3, CD14, LMNB1, IRS4, LRRC46, FGF2, NT5DC4, ST3GAL5, SCUBE1, GTSE1, ADRB2, SACK1C, SNX19,
CRB1, NIPAL4, FBXO28, TKT, KRTAP10-1, C11orf68, CLK3, RPL18, PISRT1, RAD23A, SNTG2, IKBIP, TMEM120B, STYK1, DSTYK, C12orf42, ZNF236, PPCDC, PRR7, RPS6KB1, ARL13B, HDGFL3, SLC22A16, EZR, WARS2,
CBLN1, EIF4G3, YTHDC2, PRODH, MMP2, PPM1L, CDC34, ARIH1, MORN1, PMVK, MIR493, ADORA2B, BMI1, SIDT1, MGC12916, CEP85, UBE2F, H3-3A, SERAC1, GPR87, SLC28A3, BLOC1S4, CCR7, STX12, ARCN1,
SH2D4B, KCNQ4, TPST2, TANGO2, ZSCAN10, BAHD1, CD44, LTBR, CGB3, SNCG, PACSIN1, NINJ2, AP1S3, LHFPL4, MRPL34, FBXW4, ANKHD1-EIF4EBP3, TAX1BP1, UST, PPP1CC, RCE1, NTNG2, RPP38-DT, HERC6, MTSS2,
CTNNBIP1, FHIT, PREX2, ARL16, C3orf70, SFRP5, SYNM, NPEPPS, SAYSD1, FAM110A, SP7, SSU72, ASCC1, VAV2, HROB, SMARCA1, NPM2, CEP170P1, PRKAR1B, FANK1, NEO1, NOL9, LOC344967, RAB4A, COBL,
STEAP3, RAD21, EPS15L1, USP30, ZNF566, DACT3, CCDC74A, ARMC8, ABCC8, DAB1, SLC23A2, ARHGAP24, TRIM63, HSBP1, SEC14L3, GHSR, PCNX2, JUNB, IQGAP2, CCDC88A, SYCE2, MAN2C1, NSF, PTPRF, LGR6,
GTF2I, NF1, MIR885, PCSK2, HSPB2, SPATA18, CNNM4, KRTAP5-2, MIR615, IL17RC, GAS2, PDRG1, ZNF322, PRPF40A, PPP1R12A, BICDL2, PHLDA3, RHEB, ARL17A, CYRIA, TNIK, CPEB4, ADAM30, PELI2, ARHGAP22,
PRSS21, RPTOR, EDARADD, NELL2, SPRYD4, PLCH1, DENND2B, CWF19L1, MAGOHB, AFF1, WWC1, MIR23A, MIGA1, ACVR1B, PPFIA4, PLXDC1, EN1, PLA2G2D, SRD5A1, SPSB1, PSD2, PPFIBP1, CCDC97, PARD6G, TNPO1,
COX18, DSE, ARHGEF40, FAM174C, ANAPC16, SPIN1, UBXN11, KCNH8, CITED2, C2CD4A, SPIDR, DISP3, TREML2, FBLN2, GIPC2, ERBB3, GARS1, LATS1, SSR1, STARD9, INA, POLR1F, GET1, GRAMD1B, METTL1,
PRRX1, THAP1, GMNN, ARRDC5, CAB39, ARHGAP25, KRTAP5-1, H4C16, POU4F3, UBALD1, GNA13, LRMDA, KDM5A, EID1, MYO16, RAB11FIP4, SERGEF, EFCAB5, GFPT1, C1QTNF7, PTPRR, ISL1, ESPL1, HOXD1, VENTX,
CHRM4, CXCL10, WRAP53, SNRPD1, ERMP1, PGD, COL1A1, LPAR6, IL1RAP, CD300LB, CCDC85C, PKD1, BLOC1S2, RUNX3, HTRA1, EBNA1BP2, SPC25, DOCK9, MIPOL1, APOD, RMDN2, SNORD28, ARL8B, FAM3C, NEAT1,
NANOS1, MARK3, RTKN, ADGRD1, SLC25A21, DPH1, CACNG6, CETN1, CGREF1, TRPM1, UBL4B, GRP, KCNH4, AAMDC, NMU, AIRN, FAM78B, CNTNAP2, PIGV, SNORD92, RBM14, MAPKAPK3, CAMKK1, MEGF9, RNF121,
CBLN2, CRTC1, RAB10, LRRC2, STX5, PAOX, XPO5, TSPEAR-AS2, BDNF, ZNF750, EPC2, ADRB1, IQCH, FAM220A, KRT85, KIFC1, HBD, PGF, VKORC1, MSN, TUSC2, DMBX1, FGF18, MRPL44, EPHA3,
UFSP2, POU2AF3, CDK2AP1, CDH18, ZNF81, DELE1, FAT3, KDM4A, TMEM167B, AKR1B10, EMBP1, PRPF38B, MRPL21, TPM1, ECT2, EGFL7, ADA, DEFB128, PRICKLE4, DRAM1, GSAP, SIGLEC5, LENEP, BTG2, GLI2,
NREP, CDIP1, OR5B21, GTPBP8, SORCS2, AMIGO2, AVL9, RPS27, ARMH1, NCAPH, UVRAG, DNAJC5B, INPP5F, EPHB1, RAB22A, HS3ST1, PLD1, MIR216B, VPS35L, GREB1, KCTD8, CA7, CREB3L2, LPIN1, THRB,
LHX9, DUSP28, LMX1B, SIAH2, ZIC4, SCAND1, XRCC3, FGF14, LAMA5, UNC13C, SMG9, BMS1, PRKAR2B, SPMIP3, TMEM217, RPS27L, GPR146, NTPCR, SYNDIG1L, TWSG1, NTN1, SMAD3, NLE1, KCNC1, DENND5B,
ATG4C, ATN1, TSKU, GSTZ1, PLCB4, TOP6BL, PLXNB2, ASAP1, RRM2, ZNF252P-AS1, AJM1, FASN, ACP2, NSUN6, CAMK4, SKA3, DUX4L6, HOXD12, ALCAM, FARP2, BCL11B, EVC, SEC22C, MRPS14, PROX2,
FLNA, IGFL2, TUBB4B, DDHD1, TMCC3, ADCY8, ALDH3A2, ARL5B, ZNF79, STIM2, GUCY2EP, ACAN, CPA2, PCSK9, PPP3CB, TMEM131, USP9X, CERT1, DHX16, FAAP100, SPHK1, GCNT3, H2BC6, SOCS3, SBSN,
IFT27, SNX8, KIAA0040, FOSL1, WSB1, LMO1, RBBP4, MICA, MEG3, GHDC, FOXP2, DPH6, COL23A1, SLC39A13, NBL1, TXNDC15, BACH2, DGKZ, SLC35E4, GDNF, PROX1, PXDC1, TUSC3, M1AP, APAF1,
TMEM163, HMG20A, BLVRB, TLCD3B, DCP1B, COQ2, AFMID, COL8A1, TAL1, DNAH9, UBE2V2, KIF5C, DRC5, RAB44, ADAMTS5, ZXDC, SNORA17A, INHA, ZNF25, ROBO3, ASCL1, FNDC8, DIS3L2, SERTM1, DDA1,
ERBIN, ROPN1, GRIP1, H2AC11, NYX, ZNF76, PPP1R27, GNG12, COL13A1, FMO3, ATP6V1A, PEPD, CNOT11, NR6A1, GJA1, LYPD6, PREB, FOSL2, EAF1, NBPF12, NR4A2, MYBL1, GPC5, CREB5, NRIP2,
SH3BP4, ZNF627, DKK1, ALDH1A3, DDI2, BCR, PIM3, BAHCC1, ALPG, CCND1, MEA1, PITX2, TARS2, MECOM, RACK1, HS3ST3B1, RRM1, SNX32, RNF216, SNRPD2, FOXQ1, ZFAS1, DLX1, UBL3, MYG1,
GOLGA5, TNPO3, EDA2R, SNORD23, RALGDS, SNORA16A, RNF145, FAM185A, CXADRP3, FOXB1, CALY, CHMP6, PCDHGB2, DNTT, KCTD10, MRPL19, ACOX3, KCNE4, NEK8, SPPL2A, CRLF1, BAG3, ANO3, LNPEP, NPRL3,
ARL2, KBTBD12, PDZD2, KLF12, MICU2, SPOP, LRP5, LDLRAP1, COL2A1, DCT, PVALB, DSCC1, COMMD9, RABGGTA, TDRD5, SHISA9, NRN1, KCNK9, SCGB1A1, RNF41, MIR515-1, ADPGK, LOXHD1, CMIP, PLAAT4,
GARIN5B, RBPMS, CYP26B1, MIR1278, HAND1, PCNT, CDH23, WDFY2, HSF2BP, TRAF4, ALK, RAB31, FOXD1, SIMC1, MANBAL, KASH5, GALNT10, MYO10, MIR132, UNC5B, TBCD, DBN1, GAP43, CAMK1D, ADGRL4,
NEGR1, GOSR2, TYRO3P, POLG, GSG1L, THSD4, MICAL2, C2orf81, PPP1R2C, TIPIN, BBS9, PAX5, SACK1D, CYP3A43, KDM6B, B3GALT5, HDAC4, ZC3H7A, SPATA31G1, CSDC2, FIGN, MED10, TCF12, SMYD3, LOXL3,
TMEM143, ICA1, ST6GALNAC6, RBCK1, NEUROG1, HGS, LYRM7, PPP1R14A, CA10, PABIR1, NMT1, TNR, PRRT2, ITSN2, PARK7, COMMD1, ADAMTSL1, ATP5MC2, WDR43, RET, SOWAHB, ULK4, SGCA, RELB, GC,
IP6K2, SMAGP, CHCHD2P9, SPESP1, PAM, EDEM1, EXOC3, CMC2, PDLIM3, HTR7, DET1, L3HYPDH, CCN6, PDE7B, MET, CALR, REXO4, MAN1C1, SYNC, SNX9, HSPA1B, RPL21P28, NIPAL3, SNORD12, KRT80,
ANO8, TVP23A, FBXL14, ILK, SNORD58B, REXO1L5P, TRAK1, URB1, DACH1, CCDC158, THYN1, GBGT1, PRRG2, KCMF1, VKORC1L1, PAX8, WSCD2, DR1, HHAT, CDC14A, RRM2B, HOXA3, VPS25, KIF6, DNAH5,
NPR2, UGP2, ADPRH, TFAP2E, PDZRN3, EMC2, CEP290, DAGLA, SLC3A1, LAPTM4A, DUX4L8, LAMA1, ST8SIA2, KRT222, CMBL, YEATS2, PRKG1, LRCH3, RXYLT1, NEMF, THOC3, PHF23, USE1, PPP2R5D, MPIG6B,
GALNT17, NPC1L1, ZMAT3, SETD5, FRMD6, PLEKHG1, TTLL9, TBC1D22B, BAZ1B, PARP8, KCNQ5, SSBP4, BIN1, CHL1, SELENOH, CYTH1, ASPSCR1, SLC22A6, MRPS26, GNAI3, C11orf24, FGF4, PROS1, PAX3, HLA-DRB5,
ANKRD6, TBC1D4, TCF7L1, AP4M1, RTN3, BORCS5, TSNAX, PRSS36, TNFRSF10A, CREG2, AKT1, PKIA, MARCO, MOB4, TRIO, MFSD12, PTPN14, KCNJ11, EPHA2, VAMP4, TSHZ2, TEX14, CLEC4E, CUEDC1, MRPS2,
HAND2, BCL11A, MAZ, DOK1, PTPN21, NSL1, LIMA1, ISY1, S100A2, ZC3H3, BRIP1, ITPRID1, CTNNA2, NLN, GPC3, ZNF441, PDK4, CD38, NHLRC1, MLH1, ITGB1, SLC2A1, RBL1, ARHGEF33, LRFN4,
WTIP, PDLIM1, BCL7A, COX8BP, RNF169, MRPS23, AADACL4, POU4F2, HSPD1, EXOC2, FOXB2, POLR3D, SCRN2, PPP4R1, MSMP, RPP25, FBXL19, COL4A3, ASTN2, ABHD1, PGRMC2, SCUBE3, NME2, PLXND1, MAP4K3,
SOX3, PLEKHA1, SIX4, RHBDF2, TBC1D8, RILP, PPP3R1, CYP26A1, ITPRIPL1, STAG3L4, DDX59, SYNGR3, ITGB4, KIF13B, TRIM44, SOX21, OTOP1, MZF1, MSRA, EIF3L, PLK2, MCTP2, EHD2, NEK9, NDUFB1,
STAT3, ZNF260, SLC28A1, MUC19, RMRP, ZNF385A, EMD, PTPRN, PCDHGB4, MRPL52, SLC25A3, COMMD3, LRFN3, PUF60, HSD17B3, QKI, ERN1, GPT, ADM, SCO1, UBE2Q2, AGPAT5, FOXL2, MED18, TIMM44,
DNMT3A, TAF4, DNAJC18, TPO, R3HDML, LHX2, GFER, BBS2, PPEF2, OR2G3, PSG1, CPED1, CPN2, SLCO3A1, TCN2, HOXB4, ELL, PRELID3B, ATXN2L, RRAGD, CHD2, UNC13D, ATRAID, NCOR2, VPS13C,
CTNNB1, DRC9, TTF1, AP5M1, EIF4EBP3, SUSD1, SYCP2L, MAMLD1, CHN2, BIN2, GFRA1, PDGFA, GLCCI1, AMN1, TMEM86B, KLHL3, KLHL26, IL17RD, CREBBP, LOC100128554, TLX3, DUX4L5, LHX6, CHMP3, PTPRO,
S100A10, ZFAND3, DDX54, FITM2, GAS7, KLC1, GRAP2, PINX1, CROCCP2, ZNF280D, RNF185, SHISA4, RSAD1, MIR3167, THSD7B, GAB1, ELK3, H4C4, RFX8, MRPS16, DOP1A, HOXD11, MIR1179, SIGLEC14, CCDC85A,
SLC2A13, TXNDC16, CSMD3, MS4A4A, NUDT15, ADAM8, EFNA4, WNT7A, BHLHE40, LRRC20, C19orf47, HINT1, EPS8, NPR3, LSG1, CCDC167, METAP1D, MRPL33, KCNH7, METTL23, MAP1A, ZNF467, RIMS2, CLBA1, NEFM,
ONECUT3, GPR155, CANX, MEOX2, DUSP2, FOXO3, IL7, NSUN3, TPX2, FLT1, SHISA6, ADAM12, BACH1, SEMA5A, TMEM255B, RABGAP1L, CDC16, IL13RA1, GSPT1, MUS81, SLC9A1, SLC25A17, ERBB2, ARNT2, MED26,
GUCA1C, P4HA1, CEMIP, PLCG1, PACSIN2, NR2E1, TEX44, SPAG1, FCAMR, ISYNA1, RNF4, ADAMTS20, PALD1, RPL36AL, ESX1, METRNL, ALPK2, ARID3B, ANKRD19P, MKLN1, CSF1, HCRT, RMP64, FAM120A, SNHG12,
MPPED2, NCEH1, FSCN1, LRP6, COL6A3

Link: http://www.ncbi.nlm.nih.gov/gene/7157
